Set: HP_ABNORMAL_DENTAL_PULP_MORPHOLOGY
Species: Homo sapiens
Database: MSigDB 2026.2.Hs, Human Phenotype Ontology
Description: Abnormal dental pulp morphology. An abnormality of the dental pulp. [https://orcid.org/0000-0002-9338-3017]
Exact source: HP:0006479

Members (64):
PEX6 LRP6 FAM20A PAX9 DKC1 WRAP53 TERT EDARADD TYMS IFT122 OCRL NSD2 COL5A1 WNT10B VPS4B KCTD1 TP63 USB1 MSX1 CTBP1 WDR19 RAI1 ACD IFT52 CHD3
LEF1 DSPP CTC1 GALNT3 PARN SMOC2 NPM1 ENAM WNT10A RTEL1 LETM1 EDA WDR35 LAMB3 NF1 NHP2 GREM2 CPLX1 FGFR1 IRF6 BRF1 NEK1 FGF3 GJA1 SSUH2
TGFA NELFA IFT43 DLX3 PIGG SUMO1 C1S NOP10 TERC C1R PEX1 COL1A1 COL5A2 TINF2
